negative regulation of trophoblast cell migration (GO:1901164)
Rattus norvegicus, miEAA, GO Annotations indirect mature

microRNAs (1):
- rno-miR-1-3p
